Human respiratory syncytial virus (strain RSB1734): curated Gene Ontology annotations
Source: UniProt-GOA
Evidence codes: ISS sequence or structural similarity

extracellular region (cellular component, GO:0005576)
- G (Major surface glycoprotein G): located in, ISS

host cell plasma membrane (cellular component, GO:0020002)
- G: located in, ISS

virion membrane (cellular component, GO:0055036)
- G: located in, ISS
